cytoplasmic translational elongation
Sus scrofa, Gene Ontology annotations

The successive addition of amino acid residues to a nascent polypeptide chain during protein biosynthesis in the cytoplasm.

Identifier: GO:0002182
Parent terms: is a translational elongation; part of cytoplasmic translation
Child terms with annotated genes: rescue of stalled cytosolic ribosome (27); CAT tailing (1)
Aspect: biological process
Evidence codes: IEA electronic annotation

Genes annotated directly (2):
- RPLP2 (ribosomal protein lateral stalk subunit P2): involved in, IEA
- F1RNZ2: involved in, IEA

Further genes annotated to more specific terms (27):
- MTRFR (mitochondrial translation release factor in rescue)
- GIGYF2 (GRB10 interacting GYF protein 2)
- ANKZF1 (ankyrin repeat and zinc finger peptidyl tRNA hydrolase 1)
- RNF14 (ring finger protein 14)
- MRPL58 (mitochondrial ribosomal protein L58)
- ZNF598 (zinc finger protein 598, E3 ubiquitin ligase)
- TRIP4 (thyroid hormone receptor interactor 4)
- KLHDC10 (kelch domain containing 10)
- USP10 (ubiquitin specific peptidase 10)
- SAYSD1 (SAYSVFN motif domain containing 1)
- UFSP2 (UFM1 specific peptidase 2)
- LTN1 (listerin E3 ubiquitin protein ligase 1)
- GCN1 (GCN1 activator of EIF2AK4)
- ASCC2 (activating signal cointegrator 1 complex subunit 2)
- MTRES1 (mitochondrial transcription rescue factor 1)
- HBS1L (HBS1 like translational GTPase)
- DDRGK1 (DDRGK domain containing 1)
- UFL1 (UFM1 specific ligase 1)
- PTRH1 (peptidyl-tRNA hydrolase 1 homolog)
- RACK1 (receptor for activated C kinase 1)
- RNF25 (ring finger protein 25)
- ELAC1 (elaC ribonuclease Z 1)
- NEMF (nuclear export mediator factor)
- ABCE1 (ATP binding cassette subfamily E member 1)
- TRNT1 (tRNA nucleotidyl transferase 1)
- ASCC3 (activating signal cointegrator 1 complex subunit 3)
- PELO (pelota mRNA surveillance and ribosome rescue factor)
